Gene set: ATP generation from ADP (GO:0006757)
Species: Saccharomyces cerevisiae
Database: YeastEnrichr library GO Biological Process 2018
Set type: genes annotated to a Gene Ontology biological process

Genes (19):
- CDC19 (pyruvate kinase CDC19)
- EMI2 (putative glucokinase)
- ENO1 (phosphopyruvate hydratase ENO1)
- ENO2 (phosphopyruvate hydratase ENO2)
- FBA1 (fructose-bisphosphate aldolase FBA1)
- GLK1 (glucokinase)
- GPM1 (phosphoglycerate mutase GPM1)
- HXK1 (hexokinase 1)
- HXK2 (hexokinase 2)
- NGK1 (hexokinase)
- PFK1 (6-phosphofructokinase subunit alpha)
- PFK2 (6-phosphofructokinase subunit beta)
- PGI1 (glucose-6-phosphate isomerase)
- PGK1 (phosphoglycerate kinase)
- PYK2 (pyruvate kinase PYK2)
- TDH1 (glyceraldehyde-3-phosphate dehydrogenase (phosphorylating) TDH1)
- TDH2 (glyceraldehyde-3-phosphate dehydrogenase (phosphorylating) TDH2)
- TDH3 (glyceraldehyde-3-phosphate dehydrogenase (phosphorylating) TDH3)
- TPI1 (triose-phosphate isomerase TPI1)
